Organism: Homo sapiens
Source: miEAA, miRWalk GO mature

microRNAs (192):
hsa-let-7a-5p, hsa-let-7b-5p, hsa-let-7c-5p, hsa-let-7d-5p, hsa-let-7e-5p, hsa-let-7f-5p, hsa-let-7g-5p, hsa-miR-1-3p, hsa-miR-100-5p, hsa-miR-101-3p, hsa-miR-103a-3p, hsa-miR-106a-5p, hsa-miR-106b-3p, hsa-miR-106b-5p, hsa-miR-107, hsa-miR-10a-3p, hsa-miR-10a-5p, hsa-miR-10b-5p, hsa-miR-1180-3p, hsa-miR-122-5p, hsa-miR-1226-3p, hsa-miR-1227-3p, hsa-miR-1229-3p, hsa-miR-124-3p, hsa-miR-1245a,
hsa-miR-125a-3p, hsa-miR-125a-5p, hsa-miR-125b-5p, hsa-miR-126-3p, hsa-miR-1260b, hsa-miR-128-3p, hsa-miR-129-2-3p, hsa-miR-1296-5p, hsa-miR-1301-3p, hsa-miR-1303, hsa-miR-130a-3p, hsa-miR-130b-3p, hsa-miR-132-3p, hsa-miR-133a-3p, hsa-miR-135a-5p, hsa-miR-135b-5p, hsa-miR-138-5p, hsa-miR-140-5p, hsa-miR-142-3p, hsa-miR-142-5p, hsa-miR-144-3p, hsa-miR-145-5p, hsa-miR-146a-5p, hsa-miR-146b-5p, hsa-miR-148a-3p,
hsa-miR-148a-5p, hsa-miR-148b-3p, hsa-miR-149-5p, hsa-miR-151a-3p, hsa-miR-151a-5p, hsa-miR-153-3p, hsa-miR-155-5p, hsa-miR-15a-5p, hsa-miR-15b-5p, hsa-miR-16-5p, hsa-miR-17-5p, hsa-miR-181a-3p, hsa-miR-181a-5p, hsa-miR-181b-5p, hsa-miR-182-5p, hsa-miR-183-5p, hsa-miR-185-5p, hsa-miR-186-5p, hsa-miR-187-3p, hsa-miR-188-5p, hsa-miR-18a-3p, hsa-miR-18a-5p, hsa-miR-18b-5p, hsa-miR-191-5p, hsa-miR-1914-5p,
hsa-miR-192-5p, hsa-miR-193a-3p, hsa-miR-193b-3p, hsa-miR-195-5p, hsa-miR-196a-5p, hsa-miR-196b-5p, hsa-miR-197-3p, hsa-miR-199a-5p, hsa-miR-19a-3p, hsa-miR-19b-1-5p, hsa-miR-19b-3p, hsa-miR-200a-3p, hsa-miR-204-5p, hsa-miR-20a-5p, hsa-miR-21-5p, hsa-miR-210-3p, hsa-miR-212-3p, hsa-miR-214-3p, hsa-miR-215-5p, hsa-miR-218-5p, hsa-miR-22-3p, hsa-miR-221-3p, hsa-miR-222-3p, hsa-miR-224-5p, hsa-miR-23a-3p,
hsa-miR-23b-3p, hsa-miR-24-3p, hsa-miR-25-3p, hsa-miR-26a-5p, hsa-miR-26b-5p, hsa-miR-27a-3p, hsa-miR-27b-3p, hsa-miR-28-5p, hsa-miR-296-3p, hsa-miR-29a-3p, hsa-miR-29b-3p, hsa-miR-29c-3p, hsa-miR-301a-3p, hsa-miR-302d-3p, hsa-miR-30a-5p, hsa-miR-30b-5p, hsa-miR-30c-5p, hsa-miR-30d-5p, hsa-miR-30e-5p, hsa-miR-3196, hsa-miR-32-5p, hsa-miR-320a-3p, hsa-miR-320b, hsa-miR-324-3p, hsa-miR-324-5p,
hsa-miR-328-3p, hsa-miR-331-3p, hsa-miR-335-5p, hsa-miR-339-5p, hsa-miR-33a-5p, hsa-miR-340-5p, hsa-miR-342-3p, hsa-miR-342-5p, hsa-miR-34a-5p, hsa-miR-361-3p, hsa-miR-361-5p, hsa-miR-365a-3p, hsa-miR-373-3p, hsa-miR-375-3p, hsa-miR-376a-3p, hsa-miR-378a-3p, hsa-miR-421, hsa-miR-423-3p, hsa-miR-423-5p, hsa-miR-424-5p, hsa-miR-425-5p, hsa-miR-450a-5p, hsa-miR-454-3p, hsa-miR-454-5p, hsa-miR-455-3p,
hsa-miR-483-3p, hsa-miR-484, hsa-mir-491, hsa-miR-491-5p, hsa-miR-502-3p, hsa-miR-503-5p, hsa-miR-504-5p, hsa-miR-505-3p, hsa-miR-505-5p, hsa-miR-532-3p, hsa-miR-562, hsa-miR-590-3p, hsa-miR-598-3p, hsa-miR-615-3p, hsa-miR-625-5p, hsa-miR-628-3p, hsa-miR-652-3p, hsa-miR-671-3p, hsa-miR-671-5p, hsa-miR-7-5p, hsa-miR-744-5p, hsa-miR-760, hsa-miR-769-3p, hsa-miR-769-5p, hsa-miR-874-3p,
hsa-miR-877-3p, hsa-miR-877-5p, hsa-miR-885-5p, hsa-miR-9-5p, hsa-miR-92a-1-5p, hsa-miR-92a-3p, hsa-miR-92b-3p, hsa-miR-92b-5p, hsa-miR-93-3p, hsa-miR-93-5p, hsa-miR-935, hsa-miR-941, hsa-miR-96-5p, hsa-miR-98-5p, hsa-miR-99a-5p, hsa-miR-99b-3p, hsa-miR-99b-5p

microRNA set: GO0005813 centrosome
